Organism: Mus musculus
Source: MSigDB 2026.2.Mm, GO biological process

Members (13):
AU040320 BC051665 Cav1 Cav2 Cts3 Cts8 Ctsj Ctsm Eps15 Pikfyve Rnasek Siglec1 Tpcn2

Gene list: GOBP_RECEPTOR_MEDIATED_ENDOCYTOSIS_OF_VIRUS_BY_HOST_CELL
receptor-mediated endocytosis of virus by host cell
Exact source: GO:0019065
